# Chondroblastoma

Organism: Homo sapiens
Source: Enrichr library Rare Diseases GeneRIF ARCHS4 Predictions
Set type: genes associated with a disease
Resource: https://www.ncbi.nlm.nih.gov/gene/about-generif

Genes (200):
ABI3BP, ACTN1, ADAMTS12, ADAMTS2, ADGRA2, ADGRF4, AEBP1, ANGPTL2, ANGPTL7, ANKH, ANTXR1, ANTXR2, ANXA5, BGN, BMP1, BNC1, C1orf198, CALD1, CALHM5, CALU, CAMP, CAPNS2, CCDC3, CCDC80, CCKAR,
CCN1, CCN2, CCN4, CD109, CD276, CERS3, CHAD, CHST3, CKAP4, CLCA2, CLIC4, CLMP, CNN1, COL10A1, COL11A1, COL12A1, COL16A1, COL17A1, COL1A1, COL1A2, COL3A1, COL5A1, COL5A2, COL6A1, COL6A2,
COL6A3, COL8A1, COPZ2, CPEB2, CRISPLD2, CTHRC1, CTSK, CXCL14, CXCL8, DAB2, DAZL, DCAF4L1, DDR2, DENND2B, DMP1, DSC3, DSE, DSG1, DSG3, EFEMP2, EHD2, EVC, EXT1, F2R, F2RL2,
FAM114A1, FBLN5, FBN1, FERMT2, FILIP1L, FKBP9, FN1, FNDC3B, FOSL2, FRMD6, FSTL1, GAS1, GJB2, GPC1, GPX8, HEG1, HERC5, HIF1A, HTRA1, IBSP, IGFBP6, IGFBP7, ISLR, ISM1, ITGA11,
ITGAV, ITGB5, ITGBL1, JAG1, KDELR3, KIRREL1, KRT14, KRT15, LAMB2, LAMC1, LAPTM4A, LARP1P1, LATS2, LHFPL6, LIMA1, LMO7, LOX, LOXL1, LRRC15, LRRC17, LTBP1, LTBP2, LUM, MEPE, MMP13,
MMP14, MMP2, MRC2, MXRA5, MXRA8, MYL9, MYLK, MYO1B, MYOF, NFE2L2, NRP2, NTN4, OGN, OLFML2B, OMD, P4HA2, PALLD, PARVA, PCDH18, PDGFC, PDGFRA, PDGFRB, PDLIM7, PERP, PHEX,
PHKA1P1, PLA2R1, PLAUR, PLEKHA4, PLXDC2, POSTN, PRELP, PRRX1, PTK7, PTPN12, PTPN14, PXDC1, PXDN, RAB23, RAI14, RBMS3, RECK, RP3-336K20__B.2, SASH1, SCUBE1, SDC2, SEPTIN10, SEPTIN11, SERPINB5, SERPINH1,
SFRP4, SH3PXD2A, SH3PXD2B, SHC4, SLC39A13, SNAI2, SOST, SP7, SPARC, SRPX2, SSC5D, STOM, SULF1, TAGLN, TDRD10, TEAD3, TGFB1I1, THSD4, TIMP2, TMTC1, TNC, TPM4, TRIM29, TUBB6, UACA
